Organism: Schizosaccharomyces pombe
Source: PomBase single-locus phenotype annotations

Genes whose perturbation gives this phenotype (15):
- toe1 (protein toe1): toe1+ (wild_type, Overexpression, Flow cytometry data) PMID:23695302
- hsk1 (Dbf4(Dfp1)-dependent protein kinase Hsk1): hsk1-1312 (amino_acid_mutation, Not assayed or wild type, Flow cytometry data) PMID:11027263
- cdc2 (cyclin-dependent protein kinase Cdk1/Cdc2): cdc2+ (wild_type, Overexpression, Flow cytometry data) PMID:8437586; cdc2-L7 (amino_acid_mutation, Not assayed or wild type, Flow cytometry data) PMID:1655416; cdc2-33 (amino_acid_mutation, Not assayed or wild type, Flow cytometry data) PMID:1655416; 1 more
- map2 (P-factor pheromone Map2): map2+ (wild_type, Overexpression, Flow cytometry data) PMID:9034336
- tsc2 (Rheb GAP, tuberin Tsc2): tsc2+ (wild_type, Overexpression, Flow cytometry data) PMID:16115814
- prp4 (serine/threonine protein kinase Prp4): prp4-as2 (amino_acid_mutation, Not assayed or wild type, Flow cytometry data) PMID:26730850
- cig1 (G1/S-specific B-type cyclin Cig1): cig1delta (deletion, Flow cytometry data) PMID:1829983
- cig2 (G1/S-specific B-type cyclin Cig2): cig2delta (deletion, Flow cytometry data) PMID:7909513
- tsc1 (Rheb GAP, hamartin Tsc1): tsc1+ (wild_type, Overexpression, Flow cytometry data) PMID:16115814
- cdt2 (WD repeat protein Cdt2): cdt2+ (wild_type, Overexpression, Flow cytometry data) PMID:12871901
- spp2 (DNA primase large subunit Spp2): spp2-9 (unknown, Not assayed or wild type, Flow cytometry data) PMID:11027257; spp2delta (deletion, Flow cytometry data) PMID:11027257; spp2-8 (unknown, Not assayed or wild type, Flow cytometry data) PMID:11027257
- wee1 (protein kinase Wee1): wee1-50 (amino_acid_mutation, Not assayed or wild type, Flow cytometry data) PMID:21118960; wee1-50 (amino_acid_mutation, Not assayed or wild type, Flow cytometry data) PMID:19487461
- rum1 (CDK inhibitor Rum1): rum1-OP (other, Not assayed or wild type, Particle size and count assay) PMID:8121488
- cdc13 (G2/M B-type cyclin Cdc13): cdc13+ (wild_type, Overexpression, Flow cytometry data) PMID:12419251
- zfs1 (zinc finger protein): zfs1delta (deletion, Flow cytometry data) PMID:10462526

Further genes annotated to more specific terms (2):
- cnd2 (condensin complex non-SMC subunit Cnd2)
- top3 (DNA topoisomerase III)

Phenotype: mitotic G1/S phase transition delay
A cell cycle phenotype in which the G1/S transition of the mitotic cell cycle begins later than normal. The duration of G1 phase is thus longer than normal.
Identifier: FYPO:0000333
Synonyms: delayed cell cycle progression through mitotic G1/S phase transition; mitotic cell cycle delay at G1/S transition; mitotic G1/S phase transition delay during vegetative growth; mitotic G1/S transition delay; transient cell cycle arrest in mitotic G1 phase
Parent terms: is a abnormal mitotic G1/S phase transition; is a delayed cell cycle phase transition; is a abnormal mitotic G1 phase progression; is a increased duration of mitotic cell cycle phase; is a abnormal mitotic cell cycle phase transition
Child terms with annotated genes: mitotic G1/S phase transition delay following nitrogen starvation-induced G1 phase arrest (3)
